# transmedullary Y neuron TmY9

Organism: Drosophila melanogaster
Source: Alliance of Genome Resources curated wild-type expression

Transmedullary Y wide-field neuron that terminates with both fine and bleb-type arborizations in lobula layer 5, and in lobula plate layers 1 and 2. It displays both fine and bleb-type arborizations in medulla layers M3 and M8, but has only fine arborizations in medulla layer M4 (Morante and Desplan, 2008; Fischbach and Dittrich, 1989). It seems to be capable of both cholinergic and GABAergic neurotransmission (Varija Raghu et al., 2011; Raghu et al., 2013).

Genes expressed here (4):
- ap (apterous): (adult stage, in situ reporter) PMID:18403201
- ChAT (Choline acetyltransferase): (adult stage, in situ reporter) PMID:21120933
- DIP-epsilon (Dpr-interacting protein epsilon): (adult stage, in situ reporter) PMID:30467080
- DIP-gamma (Dpr-interacting protein gamma): (adult stage, in situ reporter) PMID:30467080; (adult stage, in situ reporter) PMID:26687361

Identifier: FBbt:00003827
Synonyms: TmY9
Parent terms: is a transmedullary Y neuron; is a adult cholinergic neuron; is a adult GABAergic neuron; is a optic lobe wide-field columnar neuron
